Organism: Homo sapiens
Source: Enrichr library Rummagene transcription factors
Set type: gene sets mined from supplementary tables of open-access papers
Resource: https://rummagene.com/

Genes (89):
- A2M (alpha-2-macroglobulin)
- ACTB (actin beta)
- ACTC1 (actin alpha cardiac muscle 1)
- ACTN4 (actinin alpha 4)
- AHCY (adenosylhomocysteinase)
- ANXA2 (annexin A2)
- ANXA2P2 (annexin A2 pseudogene 2)
- APOA1 (apolipoprotein A1)
- ATP5F1A (ATP synthase F1 subunit alpha)
- ATP5F1B (ATP synthase F1 subunit beta)
- CALR (calreticulin)
- CAPG (capping actin protein, gelsolin like)
- CAPZA1 (capping actin protein of muscle Z-line subunit alpha 1)
- CCT6A (chaperonin containing TCP1 subunit 6A)
- CCT8 (chaperonin containing TCP1 subunit 8)
- CFL1 (cofilin 1)
- CLIC1 (CLIC family member 1)
- EIF2S1 (eukaryotic translation initiation factor 2 subunit alpha)
- FABP5 (fatty acid binding protein 5)
- FABP5P3 (fatty acid binding protein 5 pseudogene 3)
- GAPDH (glyceraldehyde-3-phosphate dehydrogenase)
- GPI (glucose-6-phosphate isomerase)
- GSTO1 (glutathione S-transferase omega 1)
- H1-3 (H1.3 linker histone, cluster member)
- H1-4 (H1.4 linker histone, cluster member)
- H2AZ2 (H2A.Z variant histone 2)
- H2BC13 (H2B clustered histone 13)
- HAT1 (histone acetyltransferase 1)
- HMGB1 (high mobility group box 1)
- HNRNPA3 (heterogeneous nuclear ribonucleoprotein A3)
- HNRNPF (heterogeneous nuclear ribonucleoprotein F)
- HSP90AA1 (heat shock protein 90 alpha family class A member 1)
- HSP90AA4P (heat shock protein 90 alpha family class A member 4, pseudogene)
- HSPA5 (heat shock protein family A (Hsp70) member 5)
- HSPA8 (heat shock protein family A (Hsp70) member 8)
- HSPA9 (heat shock protein family A (Hsp70) member 9)
- HSPB1 (heat shock protein family B (small) member 1)
- HSPD1 (heat shock protein family D (Hsp60) member 1)
- HSPE1 (heat shock protein family E (Hsp10) member 1)
- MYH9 (myosin heavy chain 9)
- NME1-NME2 (NME1-NME2 readthrough)
- NME2 (NME/NM23 nucleoside diphosphate kinase 2)
- NME2P1 (NME2 pseudogene 1)
- NUCLEOLIN (nucleolin multifunctional protein)
- P4HB (prolyl 4-hydroxylase subunit beta)
- PCBP1 (poly(rC) binding protein 1)
- PDIA6 (protein disulfide isomerase family A member 6)
- PGD (phosphogluconate dehydrogenase)
- PGK1 (phosphoglycerate kinase 1)
- PPIB (peptidylprolyl isomerase B)
- PRDX1 (peroxiredoxin 1)
- PRDX6 (peroxiredoxin 6)
- PSMD3 (proteasome 26S subunit, non-ATPase 3)
- RPL10A (ribosomal protein L10a)
- RPL14 (ribosomal protein L14)
- RPL15 (ribosomal protein L15)
- RPL23 (ribosomal protein L23)
- RPL23A (ribosomal protein L23a)
- RPL27 (ribosomal protein L27)
- RPL28 (ribosomal protein L28)
- RPL34 (ribosomal protein L34)
- RPL4 (ribosomal protein L4)
- RPL6 (ribosomal protein L6)
- RPL7 (ribosomal protein L7)
- RPL7A (ribosomal protein L7a)
- RPL9 (ribosomal protein L9)
- RPS18 (ribosomal protein S18)
- RPS19 (ribosomal protein S19)
- RPS3 (ribosomal protein S3)
- RPS3A (ribosomal protein S3A)
- S100A4 (S100 calcium binding protein A4)
- SFPQ (splicing factor proline and glutamine rich)
- SLC25A5 (solute carrier family 25 member 5)
- SNRPD3 (small nuclear ribonucleoprotein D3 polypeptide)
- SOD1 (superoxide dismutase 1)
- SYNCRIP (synaptotagmin binding cytoplasmic RNA interacting protein)
- TF (transferrin)
- TKT (transketolase)
- TMSB4X (thymosin beta 4 X-linked)
- TPI1 (triosephosphate isomerase 1)
- TRIM28 (tripartite motif containing 28)
- TUBA1B (tubulin alpha 1b)
- TUBA4A (tubulin alpha 4a)
- TUBB (tubulin beta class I)
- TUBB4B (tubulin beta 4B class IVb)
- TXN (thioredoxin)
- YWHAB (tyrosine 3-monooxygenase/tryptophan 5-monooxygenase activation protein beta)
- YWHAE (tyrosine 3-monooxygenase/tryptophan 5-monooxygenase activation protein epsilon)
- YWHAG (tyrosine 3-monooxygenase/tryptophan 5-monooxygenase activation protein gamma)

Set: PMC6428271-pone.0213813.s007.xlsx-LPS anti-IL-10 Significant PPIs-node2 IRF6
Study: PMC6428271
